Gene set: Deafness autosomal dominant nonsyndromic sensorineural 17
Species: Homo sapiens
Database: Enrichr library Rare Diseases AutoRIF ARCHS4 Predictions
Set type: genes associated with a disease
Resource: https://amp.pharm.mssm.edu/geneshot/

Genes (200):
HCFC1 GTF3C1 CCT6A CLTC RANGAP1 RCC2 ESRP1 CSE1L GJB6 TRIM28 ALDOA KPNB1 NACC1 KHSRP TUBB8P7 EIF4H RPA1 MCM3 TAF15 OOEP PPM1G HSF2BP TUFM ALDH18A1 NCAPD2
BCL2L10 ACTL8 PRMT5 ESPL1 NECTIN1 ZDHHC5 PKM SQLE ACLY LRRC59 GTF2A1L HSPA8 CCAR2 LMNB1 PGAM1 NONO STIP1 BOD1 GEMIN5 ETF1 EPRS1 CARM1 NUP188 LRPPRC FKBP4
TPX2 CHERP U2AF2 CDK16 PPP5C SREBF2 DHX37 TENT4A BAG6 ACTN4 NOLC1 NOP9 MAP2K1 PCNA DDX54 HEATR1 PFKP AARS1 PYCR1 DDB1 JUP WDR5 HSPD1 MYBL2 SMPD4
VARS1 NOP14 TOMM20 KRT6A H1-8 SFN EIF3C PRRC2A SSRP1 SMG5 PES1 SLC1A5 PRPF19 ILF3 GRHL3 CAD CNOT1 ATXN2L SMARCD2 IPO7 GATAD2A CAPN1 ALOXE3 PROSER1 DNMT1
RCC1 KPNA7 SNRNP200 KIF2C PRC1 TUBB8P4 NCAPG2 NLRP13 PAICS PSMD3 HYOU1 PKP3 SF3B3 UBA1 HK1 MKRN6P PTBP1 UPF1 SPAG5 EBLN1 HNRNPF TUBBP5 IPO4 USP5 LARP1
TUBB ATP5F1B PSMD2 KDM5C SND1 HNRNPUL1 TRAP1 DHCR7 STAU1 EIF4G1 LYPD3 NOMO1 CCT7 TRAF7 CCT3 XPO5 HDGF VDAC1 VCP ANKRD52 NCAPD3 SOHLH2 AP2B1 CKAP5 MYBBP1A
GAPDH PPRC1 KIF4A EIF5A TICRR EIF3B PRPF8 HASPIN EZHIP SLC7A1 LMNB2 TUBB7P PDIA6 SLC4A2 CDC20 LAD1 RAVER1 NLRP9 AHCY NOC2L E2F1 GARS1 JPT2 IARS2 MCM4
BLTP2 KIFC1 EEF2 PTGES3 RRP1B GCN1 MTOR HNRNPL SMARCD1 XPOT SHMT2 HIRA CLUH MCM2 NUP205 INCENP ATAD3A PARP1 FUBP3 SACK1G ACCSL NLRP4 ENO1 POM121 GANAB
